# PD195587

Organism: Homo sapiens
Source: Probes & Drugs

Targets (6):
- CTSB (cathepsin B): biochemical pActivity 5.09
- CTSC (cathepsin C): biochemical pActivity 4.18
- CTSK (cathepsin K): biochemical pActivity 5.02
- CTSL (cathepsin L): biochemical pActivity 5.25
- CTSS (cathepsin S): biochemical pActivity 6.0
- L3: inhibitor; covalent
